# histone deacetylase complex

Organism: Sus scrofa
Source: Gene Ontology annotations
Aspect: cellular component
Evidence codes: IBA biological aspect of ancestor; IEA electronic annotation

A protein complex that possesses histone deacetylase activity.

Genes annotated directly: part of, IBA; IEA (6):
- HDAC3 (histone deacetylase 3)
- PHF21A (PHD finger protein 21A)
- TBL1XR1 (TBL1X/Y related 1)
- SAP30 (Sin3A associated protein 30)
- ZNF541 (zinc finger protein 541)
- HDAC11 (histone deacetylase 11)

Genes annotated directly: part of, IEA (19):
HINT1, SIN3A, KDM3B, SATB2, MBD3, MIER1, MBD2, MTA2, NCOR1, HR, HDAC10, HDAC6, ZNF217, DNTTIP1, HDAC2, KDM3A, RBBP7, NRIP1, MIER2

Genes annotated directly: part of, IBA (10):
- A0A5G2QN49
- HDAC4 (histone deacetylase 4)
- HDAC9 (histone deacetylase 9)
- MBD1 (methyl-CpG binding domain protein 1)
- MIDEAS (mitotic deacetylase associated SANT domain protein)
- RCOR1 (REST corepressor 1)
- RCOR2 (REST corepressor 2)
- RCOR3 (REST corepressor 3)
- SAP30L (SAP30 like)
- TRERF1 (transcriptional regulating factor 1)

Further genes annotated to more specific terms (34):
- ACTR6 (actin related protein 6)
- ANP32E (acidic nuclear phosphoprotein 32 family member E)
- BRD8 (bromodomain containing 8)
- BRMS1 (BRMS1 transcriptional repressor and anoikis regulator)
- BRMS1L (BRMS1 like transcriptional repressor)
- CDK2AP1 (cyclin dependent kinase 2 associated protein 1)
- CDK2AP2 (cyclin dependent kinase 2 associated protein 2)
- CFDP1 (craniofacial development protein 1)
- CHD3 (chromodomain helicase DNA binding protein 3)
- CHD4 (chromodomain helicase DNA binding protein 4)
- CHD5 (chromodomain helicase DNA binding protein 5)
- DMAP1 (DNA methyltransferase 1 associated protein 1)
- EP400 (E1A binding protein p400)
- GATAD2A (GATA zinc finger domain containing 2A)
- GATAD2B (GATA zinc finger domain containing 2B)
- HDAC1 (histone deacetylase 1)
- ING1 (inhibitor of growth family member 1)
- ING2 (inhibitor of growth family member 2)
- ING3 (inhibitor of growth family member 3)
- KAT5 (lysine acetyltransferase 5)
- KMT2E (lysine methyltransferase 2E (inactive))
- LOC100623116 (SIN3-HDAC complex-associated factor)
- MTA1 (metastasis associated 1)
- MTA3 (metastasis associated 1 family member 3)
- PHF12 (PHD finger protein 12)
- RBBP4 (RB binding protein 4, chromatin remodeling factor)
- RUVBL1 (RuvB like AAA ATPase 1)
- RUVBL2 (RuvB like AAA ATPase 2)
- SAP130 (Sin3A associated protein 130)
- SETD5 (SET domain containing 5)
- SIN3B (SIN3 transcription regulator family member B)
- SRCAP (Snf2 related CREBBP activator protein)
- VPS72 (vacuolar protein sorting 72 homolog)
- ZNHIT1 (zinc finger HIT-type containing 1)

Identifier: GO:0000118
Synonyms: HDAC complex
Parent terms: is a nuclear protein-containing complex; is a catalytic complex; part of nucleoplasm
Child terms with annotated genes: Swr1 complex (13); NuRD complex (16); Set3 complex (2); Rpd3L-Expanded complex (2); Sin3-type complex (10)
